# PTC7

Organism: Saccharomyces cerevisiae
Source: YeastEnrichr library PPI Hubs BioGRID 2018
Set type: interaction partners of the named gene

Genes (95):
ALD4, TPS3, NAB2, ACC1, TPS2, UGP1, DLD1, BFR1, RPL37A, VTS1, COX12, PHB2, SCL1, MAM33, SRV2, MIX17, RPB4, TRX2, SEC28, SAC1, NSP1, TRX1, ITR1, SSB1, ADI1,
SEC9, MGM1, MXR1, PSO2, ILV3, AIP5, QCR6, FOL2, PDX3, FRA1, GRX2, EIS1, PTC6, PHB1, DSN1, RTN1, ACO1, SSB2, GUT2, SPF1, COQ8, RPS28B, COQ9, PUP2, TUP1,
YDJ1, CDC14, APE1, PRE4, FMP52, RAD26, SLD2, RPB2, COX2, SLF1, STF1, TSL1, SPC110, PRE5, SSD1, SRO9, PRE1, SEC14, MPM1, ASC1, PEP4, RPS20, HBT1, YKL091C, MCR1,
GAD1, PXL1, BSP1, SEC21, RPN14, COX4, CAT5, DCS1, OMS1, PTC5, SEC62, VAN1, ATG12, TOM40, CYT1, SEC26, NET1, ARO8, PMC1, COR1
